Organism: Homo sapiens
Source: Harmonizome dataset GO Molecular Function Annotations 2015
Set type: molecular function

Genes (226):
DVL2, SDCBP, WNT9A, RAPGEF2, NEDD4, WNT6, NPB, ARRDC3, WNT1, ADORA1, NMU, APLN, MAGI2, TAC1, MYOC, MAGI3, PTH, PDCD6IP, POMC, SHANK1, TYK2, AVP, HSPA8, GNAI1, STAT1,
CXCL10, SAA1, CCL5, ZNRF3, GNAO1, DRD3, USP33, RSPO2, RPGRIP1L, RTP1, WNT10B, BAMBI, RLN3, RNF43, CABP1, WNT5A, GHRH, WNT11, GNA13, WNT8A, CCL26, CCL22, DVL1, REEP1, GNA14,
C5, PPP1R1B, CXCL2, CXCL6, CXCL8, NPW, WNT7A, DNAJA1, WNT5B, AGT, GAL, ACE, USP4, ADA2, CCL11, FCN1, CXCL11, HOMER2, RSPO1, UCN, SFRP1, CCL2, CCL24, CXCL3, PF4V1,
NPFFR2, XCL1, FLNA, ROR2, RTP2, PYY, XCL2, CCL16, OXT, CCL7, USP20, CKLF, CCL19, UCHL1, NPPA, FZD1, FEM1A, GNAT1, JAK2, CORT, WLS, GCG, TFF2, PDE4D, CRH,
CCL13, CXCL9, WNT7B, PSMC5, C3, CXCL1, S1PR2, CCKBR, GNA12, CCRL2, BICD1, AGTR1, ASIP, PROK2, CCL8, DVL3, STAT3, RAMP1, WNT8B, CCL3, WNT3A, DLG4, EDNRB, CALCA, HCRT,
C1QBP, CXCL13, AVPR1A, GPRC5B, GNAQ, GNAZ, NHERF1, GOPC, CCL18, GNAL, MRAP, JAK1, S100A14, CCL21, CXCL12, GNAT3, ARRB2, CCL14, PTPN11, APLP1, GNG3, FZD7, GNAT2, CCR2, ITCH,
S1PR1, GNAI2, PPY, UCN2, GRM5, IL2, CTHRC1, CXCL16, ADM, WNT2, PALM, GNA15, RSPO4, NDP, RALA, GHRL, INSL3, CLIC6, QRFP, ATP1A3, ADRA2A, CX3CL1, STUB1, CCL1, WNT2B,
ADRB3, P2RY1, PPBP, CCL20, ARHGEF12, PF4, FYN, ITGB4, CXCL5, PICK1, YARS1, PACRG, PRLH, WNT9B, REEP2, GNAI3, RSPO3, NPFF, WNT16, WNT4, ARHGEF11, LRP6, CCL15, HOMER1, WNT3,
NMB, MRAP2, WNT10A, CCL17, HOMER3, CCL25, GRK2, CCL23, GNAS, ADRA2C, CXCL14, CNIH4, NPY, UCN3, GNA11, ADCYAP1, EDN1, ARRB1, BDKRB2, ARAP1, CCL28, GNB1, CCL27, UTS2B, ADRB1,
PRKN

Gene list: g-protein coupled receptor binding
Interacting selectively and non-covalently with a G-protein coupled receptor. (Gene Ontology, GO_0001664)
Link: http://amigo.geneontology.org/amigo/term/GO:0001664
